Organism: Escherichia coli K-12
Source: Gene Ontology annotations
Aspect: biological process
Evidence codes: IEA electronic annotation

Genes annotated directly (1):
- upp: involved in, IEA

GO term: uracil salvage
Any process that generates uracil, 2,4-dioxopyrimidine, from derivatives of it without de novo synthesis.
Identifier: GO:0006223
Parent terms: is a pyrimidine nucleobase salvage; is a uracil biosynthetic process
